Organism: Homo sapiens
Source: Harmonizome dataset GeneRIF Biological Term Annotations
Set type: biological term
Association: gene-biological term associations from literature-supported statements describing functions of genes
Measurement: association by literature curation

Genes (14):
BTLA, CD28, CD6, EGFR, ESR1, IL6, LRIG1, NFKB1, RRAS, RUNX1, SAFB, SOCS3, TNFRSF14, ZEB1

Gene list: attenuator
